hsa-miR-2355-5p
Homo sapiens, Harmonizome dataset TargetScan Predicted Conserved microRNA Targets

Link: http://www.targetscan.org/cgi-bin/targetscan/vert_70/targetscan.cgi?mirg=hsa-miR-2355-5p
Set type: microRNA
Association: target gene-microRNA associations predicted using conserved miRNA seed sequences
Measurement: association by computational motif search

Genes (331):
TRAF7 PAQR5 ERF DMAC1 TRPM4 ZNF664 PAX6 TTBK2 FIGN MAX CHD8 AGFG1 AK4 PHF8 RETREG3 BTG2 MFNG DHRS4L1 SLC1A4 CCL19 SEC22C HDGF FBXL7 MICOS10-NBL1 GLYAT
CNNM3 CLLU1-AS1 SETD3 MIPOL1 KCNE5 NBL1 MIGA1 CSF3 ADGRA2 PDE1B CBL SV2A SRSF1 CACNA1E DDX31 SRPK2 ZBTB46 NF2 APBB3 EPOP MON1B PPP1R1B RAB1B MYO7A ATP5MC2
MEGF9 BCKDK FAM133B BTG1 WNT10B GIPR ZNF358 NKAIN1 ACVR1B RANBP9 ERG MDGA2 SIGMAR1 MRM2 LINGO2 PAIP2B KLF6 PHF21A ZNF445 GRHL2 UBE3A SMCHD1 GAREM1 PDE4A KCTD11
NFIX EIF4EBP2 TLCD5 NFKBIE KLF3 KIAA1328 NUB1 PERP NOTCH1 RHBDL3 KRABD4 BTBD3 ELAVL3 FAM222B TIRAP ACTN4 JPH1 TBKBP1 KLHL12 RAB11FIP4 CTNNBIP1 CISD3 KCNJ11 CDH24 TNFAIP3
ZFHX3 CHD2 RSPO4 ZNF76 SLC6A9 GMPR2 CCSER2 REPS2 ARL3 ZNF777 CDKN2B ACTR5 SERF2 KLF17 ADAMTS4 CLSTN3 NALF2 SLC41A1 GCC1 GARIN5A POU3F2 FXYD6 KDSR EFNB1 ARHGAP36
PRKCG PLXNA2 ELK1 CLCN5 PPARGC1B INTS6 AFTPH SLC7A11 ECE1 NRIP2 FOXO4 NAV1 DIXDC1 EHF ZNF526 TMEM151B FMNL3 CHEK1 PISD WNK3 TBX15 FOXK1 POU4F1 ARHGAP23 ZBTB7B
TSPAN3 TNPO2 MYOCD NRIP3 GATAD2B ACSL3 SORT1 HSPB8 ARMH3 SF3B3 CASZ1 SLC30A6 GABARAPL1 SGTA PPP1R9A DCBLD2 PIP4P1 CSRNP2 SNX11 RNF121 MYEOV MED29 PSME3 WNT1 KDR
RAB11FIP3 LIMCH1 DTNA CSNK1G1 GALNT1 EIF5A PCDH19 TRANK1 PHKG2 NCAN TNRC6B EMP2 ITPA ELAVL2 CAVIN1 FOSB FSTL4 ARFIP2 CCNQ PPT2 MVB12B TNFRSF8 PFN2 AJUBA EML1
CYB561D1 VGLL3 BSN TMEM201 VASP RNF170 SYNGR1 B3GAT3 ATXN1L ZNF24 VAPA SLAIN2 PTOV1 PCDH1 MRPL43 TLK2 PI4K2A PLEKHG2 WIPF2 SNX1 USB1 ABHD2 CTNND1 CLCF1 VSIG8
PARVA TMPPE NMNAT2 IRF1 NUFIP2 WIZ VAMP1 PPP1R16B PLPP7 BCL11A KIF2C SLC38A3 CPEB3 SCNM1 PPP1R9B KCNIP3 KCNQ4 PLXNA1 TNFAIP8L2-SCNM1 PDK3 PACSIN1 GPC2 ADGRL1 MARCKSL1 ARHGAP5
TMEM121B VPS37D PLAGL2 ADGRB2 RBM14 NFE2L1 CBX5 NRXN2 FRMPD4 SFXN5 IQSEC2 ENTPD1 SOCS7 GIMAP6 DIO2 PCDHGC5 PCDHGA2 PCDHGA1 PCDHGC4 PCDHGA3 PCDHGB6 PCDHGB1 PCDHGA8 PCDHGC3 PCDHGB7
PCDHGB5 PCDHGA6 PCDHGA12 PCDHGA10 PCDHGA11 PCDHGA5 PCDHGA4 PCDHGA7 PCDHGB4 PCDHGA9 PCDHGB2 PCDHGB3 IRGQ ARHGEF17 RBM19 BAZ2A ANKRD52 NOTCH2NLA LIMD2 CNIH2 SCARF2 HOXB5 GPR173 CSRNP3 ZC3H7B
LRRC58 HCN4 DDN SIPA1L3 NAA50 GIGYF1 PAX8 IGF2 PRR29 MAP3K3 TSPAN33 PDCD6IP RUSF1 KPNA4 INO80D SZT2 VASH1 ONECUT2 IGF2BP1 SEMA3G FOXN3 C6orf89 MIEF1 LPP ZBTB47
NUMBL CRTAP ZNF629 SZRD1 ARRB1 BNC2
